endothelial cell differentiation
Macaca mulatta, Gene Ontology annotations

The process in which a mesodermal, bone marrow or neural crest cell acquires specialized features of an endothelial cell, a thin flattened cell. A layer of such cells lines the inside surfaces of body cavities, blood vessels, and lymph vessels, making up the endothelium.

Identifier: GO:0045446
Parent terms: is a epithelial cell differentiation; part of endothelium development
Child terms with annotated genes: endothelial cell development (31); cardiac endothelial cell differentiation (3); lymphatic endothelial cell differentiation (5); blood vessel endothelial cell differentiation (4); endothelial cell fate commitment (5)
Aspect: biological process
Evidence codes: IBA biological aspect of ancestor; IEA electronic annotation

Genes annotated directly (1):
- KDR (kinase insert domain receptor): involved in, IBA

Genes annotated directly: involved in, IEA (7):
ACVR1 ACVRL1 F7FNY0 FBN1 FSTL1 KDM6B MESP1

Further genes annotated to more specific terms (40):
A0A5F7ZUN3, BMPR2, CDH5, CLDN3, COL18A1, CUL3, DLL1, DSP, EZR, F11R, F2RL1, HEY2, HPSE, ICAM1, KCTD10, MARVELD2, MET, MSN, MYADM, NOTCH1, NR2F2, NRG1, PDE2A3, PDE4D, PECAM1,
PPP1R16B, PROX1, PROX2, RAP1A, RAP1B, RAP2C, RAPGEF2, RAPGEF3, RBPJ, RDX, ROBO4, SOX18, TJP1, TJP2, TJP3
